Relations of Homo sapiens BUB1 in curated interaction databases, through Pathway Commons

BUB1 interacts with AKT1 (IntAct/BioGRID) [PMID 24412244]; ALDOB (IntAct/BioGRID) [PMID 24412244]; ANAPC2 (BioGRID) [PMID 34079125]; ANAPC4 (BioGRID) [PMID 35271311]; ANP32B (IntAct/BioGRID) [PMID 24412244]; AOPEP (IntAct/BioGRID) [PMID 24412244]; AP1B1 (DIP/HPRD) [PMID 12419313]; AP2B1 (DIP/HPRD) [PMID 12419313]; AP3B1 (DIP/HPRD) [PMID 12419313]; AP4B1 (DIP/HPRD) [PMID 12419313]; APC (IntAct/BioGRID/HPRD) [PMID 11283619, 25241761]; ARIH2 (IntAct/BioGRID/HPRD) [PMID 16189514, 31515488, 32296183]; BAAT (IntAct/BioGRID) [PMID 24412244]; BAG2 (BioGRID) [PMID 33961781]; BPTF (IntAct/BioGRID) [PMID 26186194, 28514442]; BRINP3 (IntAct/BioGRID) [PMID 28514442, 33961781]; BUB1B (IntAct/BioGRID/HPRD) [PMID 9914370, 11283619, 20220147, 20360068, 25852190, 26148513 and 4 more]; BUB3 (BIND/IntAct/BioGRID/HPRD) [PMID 11283619, 15525512, 16760428, 20220147, 21988832, 25416956 and 6 more]; CCDC180 (IntAct/BioGRID) [PMID 24412244]; CCT8L2 (BioGRID) [PMID 33961781]; CDC14B (IntAct/BioGRID) [PMID 24412244]; CDC16 (IntAct/BioGRID) [PMID 28514442, 33961781]; CDC20 (BIND/IntAct/BioGRID/HPRD) [PMID 15525512, 23443559, 25306918, 25669885, 26186194, 26496610 and 6 more]; CDC5L (IntAct/BioGRID) [PMID 20467437]; CDK1 (BioGRID/HPRD) [PMID 16760428].
BUB1 interacts with CDK2 (IntAct/BioGRID) [PMID 26496610]; CDK5RAP2 (BioGRID) [PMID 34079125]; CDK8 (IntAct/BioGRID) [PMID 24412244]; CDKN2AIP (IntAct/BioGRID) [PMID 26496610]; CENPE (BioGRID) [PMID 9914370]; CFAP161 (IntAct/BioGRID) [PMID 27173435]; CFAP184 (BioGRID) [PMID 33961781]; CORO2A (IntAct/BioGRID) [PMID 24412244]; CRK (IntAct/BioGRID/HPRD) [PMID 16189514, 35044719]; CTSV (IntAct/BioGRID) [PMID 24412244]; CYLC2 (IntAct/BioGRID) [PMID 24412244]; DDOST (BioGRID) [PMID 35271311]; DNA2 (IntAct/BioGRID) [PMID 28514442, 33961781]; DSN1 (IntAct/BioGRID) [PMID 20360068]; DUSP16 (BioGRID) [PMID 33961781]; DVL1 (IntAct/BioGRID) [PMID 24412244]; EIF4EBP1 (IntAct/BioGRID/HPRD) [PMID 10198256, 25241761]; EIF4G1 (BioGRID) [PMID 36736316]; FAM83D (BioGRID) [PMID 36736316]; FANCC (IntAct/BioGRID) [PMID 24412244]; FBP1 (IntAct/BioGRID) [PMID 24412244]; FBP2 (IntAct/BioGRID) [PMID 24412244]; FBXO7 (BioGRID) [PMID 27503909]; FKBP5 (BioGRID) [PMID 35271311]; FRAT2 (IntAct/BioGRID) [PMID 24412244].
BUB1 interacts with FZR1 (BioGRID) [PMID 33306668]; GALNT12 (IntAct/BioGRID) [PMID 24412244]; HAX1 (BioGRID) [PMID 32877691]; HDAC1 (BioGRID/HPRD) [PMID 15388328, 34709266]; HEMGN (IntAct/BioGRID) [PMID 24412244]; HNRNPCL1 (IntAct/BioGRID) [PMID 28514442]; HPS5 (IntAct/BioGRID) [PMID 26496610]; HRAS (IntAct/BioGRID) [PMID 24412244]; HSD17B3 (IntAct/BioGRID) [PMID 24412244]; HSF1 (IntAct/BioGRID) [PMID 27173435]; IGFBP3 (IntAct/BioGRID) [PMID 24412244]; KDM1A (BioGRID) [PMID 34709266]; KIF20A (BioGRID) [PMID 31586073]; KIF26B (IntAct/BioGRID) [PMID 26496610]; KNL1 (IntAct/DIP/BioGRID) [PMID 17981135, 19141287, 20220147, 20360068, 21199919, 22660415 and 5 more]; LEF1 (IntAct/BioGRID) [PMID 24412244]; MAD2L1 (BioGRID) [PMID 25422469, 25669885]; MAP2K1 (IntAct/BioGRID) [PMID 24412244]; MAPK3 (BioGRID) [PMID 24412244]; MAPKAPK3 (IntAct) [PMID 24412244]; MIS12 (IntAct/BioGRID) [PMID 17981135, 20360068, 21199919, 26186194, 28514442, 33961781]; MLF1 (IntAct/BioGRID) [PMID 26186194, 28514442, 33961781]; MSANTD3 (IntAct/BioGRID) [PMID 24412244]; MYC (IntAct) [PMID 21150319]; NANS (IntAct/BioGRID) [PMID 24412244].
BUB1 interacts with NCAPH2 (IntAct/BioGRID) [PMID 28514442, 33961781]; NDC80 (IntAct/BioGRID) [PMID 20360068, 28514442, 33961781]; NDEL1 (IntAct) [PMID 17600710]; NKAP (BioGRID) [PMID 27694884, 36736316]; NKAPL (BioGRID) [PMID 36736316]; NSL1 (IntAct/BioGRID) [PMID 20231385, 20360068, 21199919]; NUF2 (IntAct/BioGRID) [PMID 20360068]; NXF1 (BioGRID) [PMID 22658674]; OST4 (BioGRID) [PMID 35271311]; PHF21A (BioGRID) [PMID 34709266]; PLEC (IntAct/BioGRID) [PMID 26496610]; PLK1 (BioGRID/HPRD) [PMID 16760428]; PMF1 (IntAct) [PMID 20360068]; POLR2J2 (BioGRID) [PMID 33961781]; POLR2J3 (BioGRID) [PMID 33961781]; PPP2CB (IntAct/BioGRID) [PMID 24412244]; PPP3R2 (IntAct/BioGRID) [PMID 24412244]; PRELID2 (BioGRID) [PMID 33961781]; QKI (BioGRID) [PMID 33961781]; RABL6 (BioGRID) [PMID 26186194]; RAE1 (IntAct/BioGRID/HPRD) [PMID 11352911, 26186194, 28514442, 33961781]; RASA1 (IntAct/BioGRID) [PMID 24412244]; RBPMS (IntAct/BioGRID) [PMID 26496610]; RCOR1 (BioGRID) [PMID 34709266]; RDH12 (IntAct/BioGRID) [PMID 21988832].
BUB1 interacts with RHOT2 (BioGRID) [PMID 32877691]; RRP1B (IntAct) [PMID 20926688]; RTF1 (BioGRID) [PMID 36736316]; SEC61B (IntAct/BioGRID) [PMID 24412244]; SEH1L (IntAct/BioGRID) [PMID 26496610]; SFRP2 (IntAct/BioGRID) [PMID 24412244]; SFRP4 (IntAct/BioGRID) [PMID 24412244]; SHC1 (IntAct/BioGRID) [PMID 24412244]; SMAD1 (IntAct/BioGRID) [PMID 24412244]; SNW1 (IntAct/BioGRID) [PMID 20467437]; SPC24 (IntAct/BioGRID) [PMID 20360068]; SPC25 (IntAct/BioGRID) [PMID 20360068]; STX17 (IntAct/BioGRID) [PMID 24412244]; SVIL (BioGRID) [PMID 20309963]; TBC1D2 (IntAct/BioGRID) [PMID 24412244]; TDRD7 (IntAct/BioGRID) [PMID 24412244]; TEX264 (IntAct/BioGRID) [PMID 30021884]; TGFB1 (IntAct/BioGRID) [PMID 24412244]; TMEFF1 (IntAct/BioGRID) [PMID 24412244]; TMOD1 (IntAct/BioGRID) [PMID 24412244]; TP53BP1 (BioGRID) [PMID 25963654]; TRMO (IntAct/BioGRID) [PMID 24412244]; TSTD2 (IntAct/BioGRID) [PMID 24412244]; UBR5 (IntAct/BioGRID) [PMID 20360068, 28689657]; XPA (IntAct/BioGRID) [PMID 24412244].
BUB1 interacts with ZNF189 (IntAct/BioGRID) [PMID 24412244]; ZNF510 (IntAct/BioGRID) [PMID 24412244]; ZW10 (IntAct) [PMID 15824131]; ZWINT (IntAct/BioGRID) [PMID 20360068, 26496610]; ZYX (BioGRID) [PMID 34079125].
BUB1 is in a complex with BUB3 (CORUM) [PMID 15525512].